# PARKINSONISM WITH POLYNEUROPATHY

Organism: Homo sapiens
Source: Rat Genome Database disease ontology annotations
Evidence codes: IAGP association of genotype and phenotype

This disease is an autosomal dominant disorder characterized by asymmetrical tremor-dependent parkinsonism. The age of onset ranges from the late forties to mid-sixties, and patients have a good response to levodopa.

Genes annotated directly (1):
- UQCRC1 (ubiquinol-cytochrome c reductase core protein 1): IAGP from ClinVar; IAGP from OMIM; IAGP from ClinVar PMID:25741868

Identifier: DOID:9000233
Synonyms: PKNPY
Parent terms: is a Parkinsonism; is a polyneuropathy
